Gene list: mmu-miR-1953
Species: Mus musculus
Database: Enrichr library miRTarBase 2017
Set type: experimentally supported targets of a microRNA
Resource: http://mirtarbase.mbc.nctu.edu.tw/

Genes (20):
Ifit1bl2 Mmp25 Ube2g1 Ifnar1 Pigr Ap1s3 Klhl31 Scfd2 Zmiz1 C5ORF22 Crkl Sox14 Copz1 Aass Cd69 Psat1 Npas3 Sgpp1 Mocs3 Ptk6
